ketol-acid reductoisomerase activity
Pseudomonas aeruginosa PAO1, Gene Ontology annotations

Catalysis of the reaction: (R)-2,3-dihydroxy-3-methylbutanoate + NADP+ = (S)-2-hydroxy-2-methyl-3-oxobutanoate + NADPH + H+.

Identifier: GO:0004455
Parent terms: is a oxidoreductase activity, acting on the CH-OH group of donors, NAD or NADP as acceptor
Aspect: molecular function
Evidence codes: IBA biological aspect of ancestor; IEA electronic annotation

Genes annotated directly (1):
- ilvC (ketol-acid reductoisomerase): enables, IEA; IBA
